GNA12 (Homo sapiens): relations recorded in MSigDB transcription factor motif sets

GNA12 has its expression controlled by LEF1; SP1; TCF3; ZEB1.